NR2C1 (nuclear receptor subfamily 2 group C member 1)
Homo sapiens, ChEA3, GTEx co-expression library

Content: the 300 genes whose expression follows the factor's most closely across GTEx samples

Co-expressed genes (300):
MTERF2, DCAF8, ZNF596, SH3BP5-AS1, ZNF302, LUC7L3, ZNF251, RCOR3, YTHDC2, RNF146, PNISR, RNPC3, ZNF175, SRSF11, ZSCAN30, USP45, PDE6C, PAXBP1, CECR2, MRPS25, MTR, SMAD4, VN1R1, CLK4, CEP95,
ZNF418, REV1, SEC31B, TRMT9B, PPP6R3, CCDC66, TSTD2, TTC21B, POU2F1, KLHDC1, LINC00667, TSC1, ZNF566, KANSL3, GOLGA8A, ARMC8, TAS2R14, ZNF606, TLE2, TRMT11, ZBTB46, SEPTIN7P2, EPB41L5, UCKL1, GFOD3P,
ZNF337, GPATCH8, CDH15, POGZ, NPEPL1, ZNF354C, LRCH3, AGAP6, RBFOX2, CCNL2, ZKSCAN8, SPG7, CREBZF, MICAL3, NKTR, RERE, AFG3L1P, ZFP2, MORN1, ZC3H6, TTC28-AS1, LINC00304, CEP295, MTERF4, TRIM52,
HERC1, ZNF7, ZNF493, ZNF549, ACVR2B, ZRANB2, CPLANE1, RBM25, ZNF638, ZNF451, MLH3, ARVCF, TNRC6A, ZNF181, ZFPM2, MRNIP, SUN1, ARGLU1, RIF1, ZNF441, CELF1, AP2S1, FNBP4, RAD54L2, KPNA5,
ERCC3, ALS2, PARP2, RXRB, TCERG1, MAP4K3, WDR33, DDX17, ZNF354B, GTF2IRD2B, RUNX1T1, ZNF767P, TUBE1, NEK9, SDR39U1, ZNF76, DGCR8, EPM2AIP1, KLHL3, C2orf92, DELE1, SNRNP70, LUC7L2, PAXIP1-DT, CRAMP1,
PLCG1, DOP1A, ZNF507, ZNF449, ZNF75A, SLC26A10P, ZNF532, SPIN3, ZNF461, PHF2, LENG8, USP24, ABCA11P, WIPF2, PRPF40B, UNKL, ZNF491, AKT2, MAB21L1, BRICD5, CAPRIN2, DMTF1, ZKSCAN8P1, RFXAP, RPAP2,
CARF, GTF2IRD2, COX20, ATXN7L2, STARD4-AS1, MAN2C1, ZNF529, SLC25A27, FAM76A, MTCL2, ZBED5, RBFADN, CAPN7, MAPK8, KIAA1614, RBM28, ZNF528, RAD51-AS1, UPF3A, METTL3, ZNF197, TMEM120B, ADAM20P1, MTA1, ZSCAN9,
ARPC3, ARMCX4, CMIP, CAPS2, PCBP4, UFC1, ANKRD10, PRPF39, CCNT2, PLCB4, MAU2, EZH1, AKAP8L, PPP1R11, ILKAP, LINC01772, BEND7, GNB2, SKOR1, ZNF182, TPCN1, CROCCP3, PAXIP1, OSGEP, AMT,
CADPS2, ZNF333, ZNF527, SRSF5, ANKS6, ABI1, ZNF585A, SETD5, USP49, SRRM1, ANKRD36, SENP6, PPIA, GCFC2, MFSD8, WSCD2, MTCL1, CDC42, GNAI3, KLHDC2, CCDC82, ASXL1, HNRNPDL, PLCG1-AS1, TMEM266,
DAB2IP, SAPCD2, TSC2, SLC35D4, PAPSS1, TUT4, TENM1, INTS11, EN2, CNPY1, ARHGDIA, UBAP1L, BCLAF3, ARPC4, DYNLL1, U2SURP, SS18L1, RNF139-DT, POLR3F, CFL1, ABLIM1, ZNF253, KLF16, CLASP1, ZNF419,
CFLAR, CENATAC, SEMA6C, EML2, VPS35, FAHD2A, ZNF521, CPAP, TNRC6C, CRYGS, ZNF502, CNTN6, TRIM3, ZNF599, GABRA6, NEUROD1, CCDC175, GIGYF1, HELZ, METTL17, ZFP30, PYGO1, THOC1, IKZF4, CROCCP2,
ZIC4, ZNF594, WDR19, ZNF347, BIVM, ZIC5, CBLN1, TSPAN9, GBA1, PRP4K, ZNF133, RBM41, CIRBP, FBXO31, FOXJ3, EMSY, ZNF112, ZNF605, LINC01359, PGBD1, OSTF1, NCAM1-AS1, GDNF-AS1, SLC35F4, ZNF30
